Compound: GNF-PF-2357
Species: Homo sapiens
Database: DGIdb

Targets (8):
- EHMT2 (euchromatic histone lysine methyltransferase 2): DTC
- KDM4E (lysine demethylase 4E): DTC
- KDM4A (lysine demethylase 4A): DTC
- HTT (huntingtin): DTC
- FEN1 (flap structure-specific endonuclease 1): DTC
- ATXN2 (ataxin 2): DTC
- POLB (DNA polymerase beta): DTC
- MAPT (microtubule associated protein tau): DTC
